# Dpy19l1

Organism: Mus musculus
Source: miEAA, miRTarBase mature

microRNAs (12):
mmu-miR-30e-5p, mmu-miR-129-5p, mmu-miR-30d-5p, mmu-miR-30b-5p, mmu-miR-1894-5p, mmu-miR-3473c, mmu-miR-30c-5p, mmu-miR-709, mmu-miR-654-3p, mmu-miR-30a-5p, mmu-miR-384-5p, mmu-miR-136-5p
